Organism: Danio rerio
Source: Gene Ontology annotations
Aspect: molecular function
Evidence codes: IBA biological aspect of ancestor; IEA electronic annotation

Genes annotated directly (2):
- ly96 (lymphocyte antigen 96): enables, IEA
- tirap: enables, IBA

GO term: Toll-like receptor 4 binding
Binding to a Toll-like 4 protein, a pattern recognition receptor that binds bacterial lipopolysaccharide (LPS) to initiate an innate immune response.
Identifier: GO:0035662
Synonyms: TLR4 binding
Parent terms: is a Toll-like receptor binding
